Set: neuron recognition
Species: Homo sapiens
Database: Harmonizome dataset GO Biological Process Annotations 2015
Description: The process in which a neuronal cell in a multicellular organism interprets its surroundings. (Gene Ontology, GO_0008038)
Link: http://amigo.geneontology.org/amigo/term/GO:0008038
Set type: biological process

Genes (34):
BDNF APP ROBO3 EFNB3 AMIGO1 CNTN2 FEZF2 EPHB3 NRCAM NDN CELSR3 SEMA5A EPHA4 ROBO1 CNTNAP2 GAP43 ROBO2 MEGF8 DSCAML1 DSCAM CDK5R1 NCAM2 NTM CNTN4 CNR1
CRTAC1 PCDH12 EPHA3 DYNLL2 NRP1 RTN4 SEMA3A OPCML EPHB2
